Organism: Homo sapiens
Source: ChEA3 tissue library, all tissues
Content: genes co-expressed with the factor in samples of this tissue

Co-expressed genes (300):
RP11-87O11.1 SUCO CXADR CCSAP CEP290 HACD3 N4BP2 AC159540.14 MORF4L1 ZNF43 RP11-611L7.2 STMN1 MAGED4B DPP10 SRP9 CBX5 CASP8AP2 FNBP1L ZNF714 BEX3 ENAH WSB1 NDC80 FZD3 ZNF708
ZNF738 PARP2 RP11-1415C14.3 RBBP4 ZNF286A WNK3 SYT16 RP11-157L3.11 AC022182.2 ZNF124 PTBP2 CTD-3006G17.2 GUCY2F KLHL7 BNIP3P17 HFM1 FAM110B CLLU1 MAGED1 IDH1 ZNF260 ZNF91 RP11-351O1.4 PLCH1 ZNF826P
GUSBP2 RO60 BEX1 MLLT11 SH3GL2 NR6A1 EIF4E ESF1 PFN2 ZNF658 TET1 IFT74 PAFAH1B2 BRD3OS MSMO1 ATAT1 CH17-39B16.1 NREP RP11-767L7.1 HDAC2 CHD7 RIC3 TUBA1A SPAG16 ELAVL4
GPBP1 CSRNP3 SKIDA1 CRYZL1 SANBR BTF3L4 USP47 ACAT2 ZNF470 TSPAN6 SUCLA2 CDH2 TUBB2B YWHAQ NAP1L3 TRIM45 DDX25 FXYD6 RCN2 CADM1 ZNF677 ATRX SCHIP1 ZNF426 DPYSL5
EPM2AIP1 TMSB15A TMEM169 CBR4 CEP162 BAG4 AK4 HIGD1AP17 LRRC3B SLX4IP PXYLP1 ZNF286B TCEAL8 TTC3 ELMOD2 DNMT3A SNRPN DNAJC18 SUMO1 TIA1 RP11-212F11.1 TAFA5 C18orf54 FAM117B FAM161A
ZIC2 TUSC3 RAB2B EMC2 PARD6B SPDYE9 SRP14 KCNH8 MRPL42 RP11-58K22.2 SKP1 ZNF626 HMGN3 CCNG1 AC011043.1 CRMP1 ZNG1F DERL2 CHRM3 MRPS31P5 SCGB2B2 PCDHA10 SPATA46 ELOVL6 SLC39A10
UBE2E3 MSANTD3-TMEFF1 ANKRD36 BLCAP RNF170 ZNF770 C17orf75 FBXL2 FLVCR1 BEX4 FDFT1 JKAMP ZNF404 FKBP3 NAA15 HNRNPDL ERG28 DPY19L2 INA REEP1 THUMPD1 ZC2HC1A HSDL1 RP5-891H21.5 UBE2V2
PHTF1 EID1 CIBAR1 ZNF730 DPY19L1P2 ANKRD6 RIOK2 NOVA1 SULT1C5P ZNF527 SIGLECL1 POU5F2 GAL3ST4 DRAXIN MAP1B MYEF2 MAGI2 DCUN1D1 GSPT2 GPR79P C12orf76 GABRB3 RSPRY1 PCYT1B GRM7
BCAT1 ZNF397 SNX6P1 HIBCH PHYHIPL LCORL ZNF382 ZNF253 UBE2W FEZ1 CSRP2 GNG2 ARMCX4 SPDYE11 C6orf62 ZNF584 INSL6 TMEM232 SYNPR GSTA4 PPIP5K2 PABPC1P11 ZNF415 YWHAQP5 CROCCP3
LRRN3 RP1-76C18.1 IFT22 GPATCH2 RP11-115C21.4 CTC-359D24.3 RP11-617J18.1 INTU MAGEL2 CFAP92 POLI TSPAN3 CNTNAP2 OCLN SMARCE1 DNAL1 CWC27 VCF2 USP34 VEZT STRCP1 KIF3A BLOC1S5 ZNF521 MAPK10
EIF2S3 MRFAP1L1 POU2F1 TRIM59 SEC61A2 SVBP MCC ZNF195 BRD3 VBP1 PCDHB10 RARS2 DCAKD ZMYM2 TERF1 LYPLAL1 COQ5 LRCH2 RP11-85G20.2 KIF21A STK32A RP11-646I6.3 CCNB1IP1 ADD2 NEK8
CALM2 MIR1915HG HDHD2 CD200 TLK1 FAM229B SUGT1 LRRC27 H2BW2 KLHL23 KCNT2 MACROH2A2 PABIR3 HTN1 C18orf32 AGGF1P2 GMFB NAE1 BSCL2 FBXO36 BDH2 ZFP90 PCDHA13 ZNF442 GET1

Transcription factor: ZNF334 (zinc finger protein 334)
